Organism: Drosophila melanogaster
Source: FlyBase gene groups

Members (2):
- Kpc1
- Kpc2

Gene group: Kip1 ubiquitination-promoting complex (KPC)
Identifier: FBgg0001735
